Organism: Homo sapiens
Source: Enrichr library DisGeNET
Set type: genes associated with a disease
Resource: https://www.disgenet.org

Genes (36):
ACAN, ADAMTSL2, BCL2, CALM1, CALM2, CALM3, CHST3, COL11A1, COL11A2, COL2A1, COL9A1, COL9A2, COL9A3, COMP, CRELD2, DLL3, EIF2AK3, FLNA, FLT1, GLB1, HSPG2, KDR, KIF7, MATN3, PEX7,
PHYH, SCN8A, SLC26A2, SLC26A3, SLC26A4, SLC26A5, SOST, TRAPPC2, TRPV4, VEGFA, VWF

Gene list: Multiple Epiphyseal Dysplasia
